MITF human tf ARCHS4 coexpression
Homo sapiens, Enrichr library ARCHS4 TFs Coexp

Set type: genes whose expression correlates most with the named gene across public RNA-seq samples
Resource: http://amp.pharm.mssm.edu/archs4

Genes (299):
ABCB5, AC013461.1, ACP5, ACTN2, ADAM10, ALDOA, ALG8, AMPD1, ANO2, ANO6, ANXA5, AOPEP, AP1S2, APOBEC2, ARF6, ARHGAP10, ARHGAP31, ARHGAP8, ASAH1, ASPRV1, ATL3, ATP2A1, AVPI1, BACE2, BHLHE41,
BIRC7, BTBD1, C10orf71, C10orf90, C6orf62, CA3, CABLES1, CACNA1S, CALML5, CAPG, CAPN3, CAPZA1, CASQ1, CCDC171, CCDC82, CD44, CD63, CD68, CDH19, CDK2, CEP57, CFH, CH17-472G23.4, CHCHD6, CITED1,
CKMT2, CLCN7, CLNS1A, CMYA5, CREG1, CRTAC1, CRTAP, CRYBG3, CSPG4, CSRP3, CTC-412M14.6, CTD-2083E4.5, CTNNB1, CTSA, CTSB, CTSD, CTSL, CTSLP8, CTSZ, CTTN, CYB5R1, CYP27A1, CYTH3, DAB2, DCAF6,
DCT, DERA, DMD, DMXL1, DNASE1L1, DSC1, DSTYK, DUSP3, DYNC2H1, EDNRB, EIF5A2, EMSY, ENDOD1, ENO3, EPS8, ETV5, EXOC3, FABP3, FAM167B, FBXO32, FBXO40, FLG2, FMN1, FNIP2, FPR3,
FRG2DP, FRMD3, FTH1, FYCO1, GADL1, GAPDHS, GLMP, GM2A, GMPR, GNG12, GNS, GPNMB, GPR137B, GPR143, GPR161, GSTO1, GSTP1, HEXA, HEXB, HHATL, HMCN1, HOXD1, HPS5, HSPB8, IDH3A,
IGSF11, INPP4B, JPH2, KDR, KIF13A, KRT18P33, KRT18P58, KRTAP19-1, LAMP2, LCE2B, LDB3, LGALS7B, LHFPL2, LIMS1, LMOD2, LRRC30, LRRC39, LYST, MAGEC1, MB, MCOLN3, MFSD1, MIMS1, MLANA, MLIP,
MTMR2, MYBPC1, MYF6, MYH7, MYL2, MYL3, MYO18B, MYO5A, MYOM1, MYOM2, MYOM3, MYOT, MYOZ1, MYOZ2, MYPN, NARS2, NDUFC2, NDUFS1, NEB, NMRK2, NNT, NPC1, NPL, NQO1, NRAP,
NT5C1A, NT5DC3, NUP155, OBSCN, OCA2, OSTM1, PCDH7, PDE3A, PDE4D, PDE4DIP, PDLIM3, PEBP4, PGM1, PGM5, PHACTR1, PIGN, PIK3CB, PIP4K2A, PIR, PKD1L1, PLA2G7, PLN, PLOD3, PMEL, PMP22,
POPDC3, PPARGC1A, PPP1CB, PPP1R12B, PPP1R3A, PPP1R3C, PPP6R3, PRKD3, PROS1, PTPRM, PTTG1IP, PYGM, RAB32, RAB38, RAB7B, RAP2B, RHOQ, ROPN1, RP11-1281K21.1, RP11-381E24.4, RP11-766F14.2, RP13-638C3.6, RPL3L, RTF2, RXRG,
RYR1, S100A1, SACK1E, SAMD4A, SDCBP, SDHA, SDHB, SGCD, SGK1, SLC16A6, SLC18B1, SLC19A2, SLC24A5, SLC25A4, SLC25A5, SLC35F2, SLC45A2, SLMAP, SMCO1, SMPX, SMYD1, SNAI2, SNTA1, SOAT1, SOCS6,
SORT1, SOX10, SPCS2, SPMIP2, SPRED1, SRL, SSX4, SSX4B, ST3GAL6, ST6GALNAC1, ST6GALNAC2, STK32A, STOM, STX7, STYXL2, SVIL, TBC1D7, TCAP, TDRD12, TEAD1, TFAP2A, TMEM117, TNNC1, TNS3, TP53TG3E,
TP53TG3F, TRAK2, TRDN, TRIM26, TRIM63, TSBP1, TTC39A, TTN, TXLNA, TXLNB, TYR, TYRP1, UBR3, UCN2, UGCG, UNC45B, USP13, VAT1, VWA8, WI2-1896O14.1, WIPI1, XIRP2, ZFYVE16, ZNF106
